Organism: Homo sapiens
Source: miEAA, miRTarBase mature

microRNAs (1):
- hsa-miR-26b-5p

microRNA set: C9orf16
